# PMC3212439__F5

Organism: Homo sapiens
Source: Harmonizome dataset PFOCR Pathway Figure Associations 2024
Set type: pathway
Association: protein-pathway associations extracted from figures in published literature
Measurement: association by literature curation

Immunoproteasomes Regulate Lps-Induced Trif/Tram Signaling Pathway in Murine Macrophages (Pathway Figure Optical Character Recognition, )

Genes (7):
STAT1, TLR4, IRF3, MYD88, TRAF3, TNF, TRAF6

Study: PMC3212439
Link: https://pfocr.wikipathways.org/figures/PMC3212439__F5.html
